# Glaucine Methiodide

Organism: Homo sapiens
Source: DSigDB
Evidence: ChEMBL activity

Targets (4):
- APOBEC3G (apolipoprotein B mRNA editing enzyme catalytic subunit 3G): IC50 1660.0 nM
- APOBEC3A (apolipoprotein B mRNA editing enzyme catalytic subunit 3A): IC50 1850.0 nM
- EHMT2 (euchromatic histone lysine methyltransferase 2): Potency 14125.4 nM
- POLB (DNA polymerase beta): Potency 50118.7 nM
